Organism: Danio rerio
Source: Gene Ontology annotations
Aspect: biological process
Evidence codes: ISS sequence or structural similarity

Genes annotated directly (1):
- oma1 (OMA1 zinc metallopeptidase): involved in, ISS

Further genes annotated to more specific terms (1):
- micu1 (mitochondrial calcium uptake 1)

GO term: regulation of cristae formation
Any process that modulates the frequency, rate or extent of cristae formation.
Identifier: GO:1903850
Parent terms: is a regulation of mitochondrion organization
Regulates: regulates cristae formation
Child terms with annotated genes: positive regulation of cristae formation (1)
